GO0042542 response to hydrogen peroxide
Homo sapiens, miEAA, miRWalk GO mature

microRNAs (93):
- hsa-miR-181a-5p
- hsa-miR-155-5p
- hsa-miR-10a-5p
- hsa-miR-34b-3p
- hsa-miR-451a
- hsa-miR-128-3p
- hsa-miR-200c-3p
- hsa-miR-122-5p
- hsa-miR-34a-5p
- hsa-miR-26b-5p
- hsa-miR-335-5p
- hsa-miR-101-3p
- hsa-miR-215-5p
- hsa-miR-125b-5p
- hsa-miR-92a-3p
- hsa-miR-30a-5p
- hsa-miR-186-5p
- hsa-miR-146b-5p
- hsa-miR-136-5p
- hsa-miR-197-3p
- hsa-miR-21-5p
- hsa-miR-24-2-5p
- hsa-miR-183-5p
- hsa-miR-375-3p
- hsa-miR-429
- hsa-miR-92b-3p
- hsa-miR-148a-3p
- hsa-miR-196a-5p
- hsa-miR-15a-5p
- hsa-miR-15b-5p
- hsa-miR-615-3p
- hsa-miR-96-5p
- hsa-miR-17-5p
- hsa-miR-484
- hsa-miR-204-5p
- hsa-miR-148b-3p
- hsa-miR-196b-5p
- hsa-miR-320a-3p
- hsa-miR-124-3p
- hsa-miR-195-5p
- hsa-miR-182-5p
- hsa-miR-1914-3p
- hsa-miR-29a-3p
- hsa-miR-16-5p
- hsa-miR-200b-3p
- hsa-miR-425-5p
- hsa-miR-133a-3p
- hsa-miR-200a-3p
- hsa-miR-141-3p
- hsa-miR-19b-3p
- hsa-miR-30b-5p
- hsa-miR-125a-5p
- hsa-miR-449c-5p
- hsa-miR-744-3p
- hsa-miR-218-5p
- hsa-miR-296-5p
- hsa-miR-34c-5p
- hsa-miR-221-3p
- hsa-miR-143-3p
- hsa-miR-146a-5p
- hsa-miR-7-5p
- hsa-miR-181c-5p
- hsa-miR-93-5p
- hsa-miR-23a-3p
- hsa-miR-19a-3p
- hsa-miR-20a-5p
- hsa-miR-181d-5p
- hsa-miR-383-5p
- hsa-miR-421
- hsa-miR-103a-3p
- hsa-miR-377-3p
- hsa-miR-29c-3p
- hsa-miR-29b-3p
- hsa-miR-181b-5p
- hsa-miR-130b-3p
- hsa-miR-342-3p
- hsa-miR-302d-3p
- hsa-miR-149-5p
- hsa-miR-98-5p
- hsa-miR-378a-3p
- hsa-miR-365a-3p
- hsa-miR-193b-3p
- hsa-miR-192-5p
- hsa-miR-373-3p
- hsa-miR-630
- hsa-let-7a-5p
- hsa-miR-34b-5p
- hsa-miR-449a
- hsa-miR-126-3p
- hsa-miR-153-3p
- hsa-miR-1-3p
- hsa-miR-372-3p
- hsa-miR-126-5p
